hesperidin
Homo sapiens, DSigDB

Evidence: text mining of abstracts

Genes named with it (14):
- ATP8A2 (ATPase phospholipid transporting 8A2): PMID 20112299, 23428403, 20199583, 24205431, 20346967
- BBS9 (Bardet-Biedl syndrome 9): PMID 21598540, 22242425, 20862961, 21328696, 20575406, 22888512
- BCL2 (BCL2 apoptosis regulator): PMID 22980779, 22978269, 21445621, 22093918, 24205431
- CASP3 (caspase 3): PMID 22980779, 23475456, 22093918, 24211676, 24130923, 24627177
- CBL (Cbl proto-oncogene): PMID 21044621, 21445621, 25036134, 24789933, 23428403
- CDT1 (chromatin licensing and DNA replication factor 1): PMID 24555505, 24555505, 19782062, 19782062, 19782062, 19782062
- GPX1 (glutathione peroxidase 1): PMID 22198607, 20199583, 22889751, 24205431, 21062537, 21959178
- IL6 (interleukin 6): PMID 21434774, 22800927, 24955543, 23561100, 22221108, 22809898
- ISYNA1 (inositol-3-phosphate synthase 1): PMID 20238017, 24247210, 19716383, 20051261, 23377175, 22098419
- NFKB2 (nuclear factor kappa B subunit 2): PMID 21044621, 21445621, 20138977, 20051261, 23377175
- OPTN (optineurin): PMID 21984511, 24247210, 21999396, 21999396, 23690228
- POLD4 (DNA polymerase delta 4, accessory subunit): PMID 21984511, 20138977, 22074828, 22098419, 23750815
- SLC7A1 (solute carrier family 7 member 1): PMID 22943178, 22198607, 22527139, 22850463, 20885004, 23561100
- TNF (tumor necrosis factor): PMID 24846905, 19585485, 22198607, 21506932, 20221843, 22221108
